# Gastrointestinal Carcinoid Tumor

Organism: Homo sapiens
Source: DisGeNET, all sources
Class: Neoplastic Process

Score 0.1 to 0.3 (3):
FOXL2, TP53, IGHV1-12

Score below 0.1, mostly text-mined (320):
AFP, CTNNB1, KIT, TGFB1, TNFSF11, QPCT, RUNX2, CCND2, EGFR, POU5F1, PTHLH, AMH, BGLAP, CD68, GATA4, H3-3A, H3-3B, SMAD3, MLH1, PIK3CA, SNRPN, AKT1, AMHR2, XIAP, BCL2,
CDKN2A, ERBB2, ESR1, HTC2, IGF2, INHA, SMAD1, MMP9, MMP13, TNFRSF11B, PIK3CB, PIK3CD, PIK3CG, PPARG, PTEN, RAC1, VEGFA, VIM, TNFRSF11A, BCL10, FST, MIR371A, POU5F1P3, POU5F1P4, APC,
ATP6AP1, BAK1, BMP2, BRAF, BRCA2, BTF3P11, CASP3, RUNX3, CD14, CGA, CGB3, CISH, CSH1, CSH2, DCC, EGF, GPER1, MSH6, IGF1, IGFBP4, KDR, KRT8, MDM2, KITLG, MKI67,
MMP2, MRC1, MSH2, NME2, RPE65, S100A1, S100B, CXCL12, SOX2, SPP1, STAT1, TGFA, TWIST1, UVRAG, TP63, ATP6AP2, CLEC10A, CKAP4, RASSF1, CD274, GDE1, MIB1, LIN28A, SPRY4, CGB5,
CGB8, MIR126, NME1-NME2, SERPINA3, ACTG1, ACTG2, ACVR1, ALPP, APAF1, APEX1, BIRC2, FAS, ARF3, RHOC, ATHS, BAX, PRDM1, BMPR1A, BMPR1B, BRCA1, CALCA, CALM1, CALM2, CALM3, CASP8,
KRIT1, CCNB1, FLVCR2, TNFRSF8, CD34, CD40, CD40LG, CDK1, CDC25C, CDH2, CDH13, CDK2, CDK6, CEBPB, COX8A, CSF2, CSF3, CTSK, CYP19A1, ACE, DES, DIO3, EDN1, EIF4B, ERG,
ESR2, EWSR1, EZH2, F2R, FGF2, FGF13, FGFR3, FGFR2, FHIT, FHL2, FOXL1, FOXO1, FOXO3, FLI1, FLT1, FOS, MTOR, FSHR, GATA3, GATA6, GDF9, GFAP, GH1, GH2, GNRHR,
GSTP1, HIC1, HNF4A, HNRNPC, TNC, IL1A, IL1B, KRAS, LAMC2, LCT, EPCAM, SMAD5, MCC, MAP3K1, MGMT, MMP1, MYCL, NME1, NOTCH1, NRAS, NTRK1, PAPPA, PCNA, PDB1, PDGFRB,
PGF, PGGT1B, PIK3R1, POLD1, MAPK3, PRODH, PTH1R, PTPN11, RAP1B, RAP2B, RARG, RB1, RHO, RMRP, RPS6KB1, SCT, CCL2, SELENOP, SLC2A3, SLC22A3, SLPI, SPARC, SRPK1, ITPRID2, STAT5A,
TAL1, GCFC2, TEAD1, TGFB2, TGFBR2, TIMP3, TLR4, TNF, TRPM2, TSPY1, UCHL1, VCP, CXCR4, TFPI2, TNFSF10, DLK1, TNFRSF10A, USP6, SLC16A7, FHL5, PIEZO1, GAB2, CASP8AP2, APC2, KAT5,
PDPN, CTCF, CCL27, PHB2, ACOT7, MLXIP, CLSTN1, SATB2, DICER1, SMUG1, ATRNL1, GREM1, DKK3, PDLIM3, PYCARD, MYLIP, ERVW-1, ANGPTL4, EGFL7, RAB6B, CMPK1, MYOZ2, NAT10, MEG3, ATF7IP,
POLE4, ZNF687, WDR19, POLD4, SLAMF7, PRDM14, CAMKMT, METTL8, NANOG, ASRGL1, PPP1R2C, ITFG1, RAB1B, WDR20, AZIN2, CMPK2, CTCFL, MARCHF8, MAPK15, TIPRL, SIGLEC15, GADL1, ACTBL2, MIR106B, MIR10A,
MIR122, MIR184, MIR19A, MIR223, MIR30A, POTEKP, POTEM, TSPY3, TSPY10, ERVK-2, ERVK-12, ERVK-20, ERVK-22, ERVK-18, ERVK-11, TRPM2-AS, H19-ICR, ERVK-32, H3P5, H3P10

UMLS: C0220620
